Organism: Homo sapiens
Source: Harmonizome dataset NURSA Protein Complexes
Set type: protein complex
Association: protein-protein complex associations by identification of protein in complex recovered using IP-MS
Measurement: protein complex by immuno-precipitation followed by mass spectrometry

Genes (78):
- PTBP2 (polypyrimidine tract binding protein 2)
- FN1 (fibronectin 1)
- TUBB6 (tubulin beta 6 class V)
- HSP90AA1 (heat shock protein 90 alpha family class A member 1)
- HSPA8 (heat shock protein family A (Hsp70) member 8)
- GCN1 (GCN1 activator of EIF2AK4)
- HSPA5 (heat shock protein family A (Hsp70) member 5)
- CCDC88A (coiled-coil and HOOK domain protein 88A)
- RFC2 (replication factor C subunit 2)
- JUP (junction plakoglobin)
- DSG1 (desmoglein 1)
- NUMA1 (nuclear mitotic apparatus protein 1)
- DYNC1LI1 (dynein cytoplasmic 1 light intermediate chain 1)
- SCYL2 (SCY1 like pseudokinase 2)
- GAPDH (glyceraldehyde-3-phosphate dehydrogenase)
- TUBA3E (tubulin alpha 3e)
- RBBP7 (RB binding protein 7, chromatin remodeling factor)
- ALDOA (aldolase, fructose-bisphosphate A)
- PCBP1 (poly(rC) binding protein 1)
- TRIM21 (tripartite motif containing 21)
- WDFY3 (WD repeat and FYVE domain containing 3)
- TUBB4B (tubulin beta 4B class IVb)
- NCDN (neurochondrin)
- RNH1 (ribonuclease/angiogenin inhibitor 1)
- ACTBL2 (actin beta like 2)
- HSPB1 (heat shock protein family B (small) member 1)
- FASN (fatty acid synthase)
- U2AF1 (U2 small nuclear RNA auxiliary factor 1)
- TUBA1C (tubulin alpha 1c)
- DDX5 (DEAD-box helicase 5)
- BRPF1 (bromodomain and PHD finger containing 1)
- TRIM28 (tripartite motif containing 28)
- MAD1L1 (mitotic arrest deficient 1 like 1)
- C4B (complement C4B (Chido/Rodgers blood group))
- ASAP2 (ArfGAP with SH3 domain, ankyrin repeat and PH domain 2)
- UBC (ubiquitin C)
- YWHAG (tyrosine 3-monooxygenase/tryptophan 5-monooxygenase activation protein gamma)
- ZGRF1 (zinc finger GRF-type containing 1)
- ANLN (anillin, actin binding protein)
- EEF1D (eukaryotic translation elongation factor 1 delta)
- MATR3 (matrin 3)
- TUBA4A (tubulin alpha 4a)
- GPI (glucose-6-phosphate isomerase)
- DSC3 (desmocollin 3)
- TUBB2A (tubulin beta 2A class IIa)
- EEF1G (eukaryotic translation elongation factor 1 gamma)
- PCBP3 (poly(rC) binding protein 3)
- FEN1 (flap structure-specific endonuclease 1)
- NUCLEOLIN (nucleolin multifunctional protein)
- TOP2A (DNA topoisomerase II alpha)
- ACTG1 (actin gamma 1)
- ATP11AUN (ATP11A upstream neighbor lncRNA)
- FLNA (filamin A)
- ST13 (ST13 Hsp70 interacting protein)
- HSPA1A (heat shock protein family A (Hsp70) member 1A)
- MAP3K20 (mitogen-activated protein kinase kinase kinase 20)
- DNMT3A (DNA methyltransferase 3 alpha)
- RUVBL2 (RuvB like AAA ATPase 2)
- DCD (dermcidin)
- HELLS (helicase, lymphoid specific)
- LETM1 (leucine zipper and EF-hand containing transmembrane protein 1)
- UBQLN1 (ubiquilin 1)
- PLIN3 (perilipin 3)
- DDX17 (DEAD-box helicase 17)
- HRNR (hornerin)
- WDR37 (WD repeat domain 37)
- DSP (desmoplakin)
- ACTG2 (actin gamma 2, smooth muscle)
- POLDIP3 (DNA polymerase delta interacting protein 3)
- RBMX (RNA binding motif protein X-linked)
- TUBB (tubulin beta class I)
- LYZ (lysozyme)
- FHL3 (four and a half LIM domains 3)
- EEF1A1 (eukaryotic translation elongation factor 1 alpha 1)
- HSP90AB1 (heat shock protein 90 alpha family class B member 1)
- HSPA6 (heat shock protein family A (Hsp70) member 6)
- CCDC6 (coiled-coil domain containing 6)
- HNRNPU (heterogeneous nuclear ribonucleoprotein U)

Set: BL7968 (ZAK)
